microRNA set: aspartate N-acetyltransferase activity (GO:0017188)
Species: Mus musculus
Database: miEAA, GO Annotations indirect mature

microRNAs (9):
mmu-miR-181a-5p, mmu-miR-24-3p, mmu-miR-466d-5p, mmu-miR-466f, mmu-miR-466i-5p, mmu-miR-466k, mmu-miR-466l-5p, mmu-miR-697, mmu-miR-875-3p
